Organism: Drosophila melanogaster
Source: Gene Ontology annotations
Aspect: biological process
Evidence codes: IBA biological aspect of ancestor; IDA direct assay

Genes annotated directly (2):
- bol (boule): involved in, IBA
- lin-28 (lin-28): involved in, IDA PMID:30713156

GO term: 3'-UTR-mediated mRNA stabilization
An mRNA stabilization process in which one or more RNA-binding proteins associate with the 3'-untranslated region (UTR) of an mRNA.
Identifier: GO:0070935
Synonyms: 3'-untranslated region-mediated mRNA stabilization
Parent terms: is a mRNA stabilization
